# FITM2

Organism: Homo sapiens
Source: miEAA, miRTarBase mature

microRNAs (40):
hsa-miR-6742-3p, hsa-miR-675-5p, hsa-miR-23b-5p, hsa-miR-5001-3p, hsa-miR-6778-3p, hsa-miR-935, hsa-miR-373-3p, hsa-miR-6791-3p, hsa-miR-569, hsa-miR-155-5p, hsa-miR-6836-3p, hsa-miR-660-3p, hsa-miR-5009-5p, hsa-miR-23a-5p, hsa-miR-6854-5p, hsa-miR-1306-5p, hsa-miR-5571-3p, hsa-miR-6890-3p, hsa-miR-1343-3p, hsa-miR-6783-3p, hsa-miR-4695-3p, hsa-miR-6499-3p, hsa-miR-1304-3p, hsa-miR-498-5p, hsa-miR-6736-3p,
hsa-miR-4797-3p, hsa-miR-6787-3p, hsa-miR-5089-3p, hsa-miR-4264, hsa-miR-1269a, hsa-miR-4772-3p, hsa-miR-8058, hsa-miR-939-3p, hsa-miR-509-3p, hsa-miR-6852-5p, hsa-miR-4529-3p, hsa-miR-6829-3p, hsa-miR-1269b, hsa-miR-143-5p, hsa-miR-4466
